North Carolina macular dystrophy
Homo sapiens, Enrichr library Rare Diseases GeneRIF Gene Lists

Set type: genes associated with a disease
Resource: https://www.ncbi.nlm.nih.gov/gene/about-generif

Genes (13):
PRDM13, SQSTM1, ARMS2, MCDR3, CFI, VEGFA, C3, ABCA4, MCDR1, APOE, TNMD, BCL2L1, CFH
